Organism: Homo sapiens
Source: Blood transcription modules (Li and others, 2014)

Genes (20):
- TGFB1 (transforming growth factor beta 1)
- TSC2 (TSC complex subunit 2)
- TLE5 (TLE family member 5, transcriptional modulator)
- CCDC22 (CCC complex scaffolding subunit CCDC22)
- UBE2M (ubiquitin conjugating enzyme E2 M)
- ABHD17A (abhydrolase domain containing 17A, depalmitoylase)
- ACAP1 (ArfGAP with coiled-coil, ankyrin repeat and PH domains 1)
- APEH (acylaminoacyl-peptide hydrolase)
- SH2B1 (SH2B adaptor protein 1)
- CBX4 (chromobox 4)
- STXBP2 (syntaxin binding protein 2)
- CORO1A (coronin 1A)
- HGS (hepatocyte growth factor-regulated tyrosine kinase substrate)
- H1-10 (H1.10 linker histone)
- BRD2 (bromodomain containing 2)
- DEF6 (DEF6 guanine nucleotide exchange factor)
- ATP5F1D (ATP synthase F1 subunit delta)
- TECR (trans-2,3-enoyl-CoA reductase)
- CLPTM1 (CLPTM1 regulator of GABA type A receptor forward trafficking)
- SIPA1 (signal-induced proliferation-associated 1)

Module: CORO1A-DEF6 network (I) (M32.2)
